microRNA set: NFKBIA
Species: Homo sapiens
Database: miEAA, miRTarBase mature

microRNAs (10):
- hsa-miR-381-3p
- hsa-miR-891a-5p
- hsa-miR-93-5p
- hsa-miR-126-3p
- hsa-miR-335-5p
- hsa-miR-30e-3p
- hsa-miR-942-5p
- hsa-miR-196a-5p
- hsa-let-7b-5p
- hsa-miR-24-3p
